# generalized epilepsy with febrile seizures plus

Organism: Homo sapiens
Source: GenCC gene-disease validity submissions

Genes (9):
- CPA6 (carboxypeptidase A6): supportive (autosomal dominant, Orphanet) PMID:21922598
- FGF13 (fibroblast growth factor 13): supportive (autosomal dominant, Orphanet) PMID:26063919 PMID:33245860
- GABRG2 (gamma-aminobutyric acid type A receptor subunit gamma2): supportive (autosomal dominant, Orphanet)
- HCN1 (hyperpolarization activated cyclic nucleotide gated potassium channel 1): definitive (autosomal dominant, ClinGen) PMID:24747641 PMID:27864847; supportive (autosomal dominant, Orphanet) PMID:30351409
- PRRT2 (proline rich transmembrane protein 2): supportive (autosomal dominant, Orphanet) PMID:25522171
- SCN1A (sodium voltage-gated channel alpha subunit 1): definitive (autosomal dominant, ClinGen) PMID:10742094 PMID:11254444; supportive (autosomal dominant, Orphanet) PMID:20301494; strong (autosomal dominant, PanelApp Australia) PMID:12754708 PMID:25754450
- SCN1B (sodium voltage-gated channel beta subunit 1): definitive (autosomal dominant, ClinGen) PMID:9697698 PMID:12011299; supportive (autosomal dominant, Orphanet)
- SLC32A1 (solute carrier family 32 member 1): supportive (autosomal dominant, Orphanet) PMID:34038384
- STX1B (syntaxin 1B): definitive (autosomal dominant, ClinGen) PMID:25362483 PMID:27781031; supportive (autosomal dominant, Orphanet) PMID:25362483

Identifier: MONDO:0018214
